GO term: reflex
Species: Canis lupus familiaris
Database: Gene Ontology annotations
Description: An automatic response to a stimulus beginning with a nerve impulse from a receptor and ending with the action of an effector such as a gland or a muscle. Signaling never reaches a level of consciousness.
Identifier: GO:0060004
Parent terms: is a response to external stimulus
Child terms with annotated genes: vestibular reflex (2); righting reflex (1); eye blink reflex (1); milk ejection reflex (1); pilomotor reflex (1); sneeze reflex (2)
Aspect: biological process
Evidence codes: IEA electronic annotation

Genes annotated directly (1):
- SCN11A (sodium voltage-gated channel alpha subunit 11): involved in, IEA

Further genes annotated to more specific terms (8):
- SHANK1 (SH3 and multiple ankyrin repeat domains 1)
- TMC2 (transmembrane channel like 2)
- NMBR (neuromedin B receptor)
- NMB (neuromedin B)
- OXTR (oxytocin receptor)
- ADRA1A (adrenoceptor alpha 1A)
- KCNMA1 (potassium calcium-activated channel subfamily M alpha 1)
- TMC1 (transmembrane channel like 1)
